positive regulation of glutamate receptor signaling pathway (GO:1900451)
Homo sapiens, miEAA, GO Annotations indirect mature

microRNAs (33):
hsa-miR-125a-3p, hsa-miR-128-1-5p, hsa-miR-128-2-5p, hsa-miR-140-3p, hsa-miR-1914-3p, hsa-miR-223-5p, hsa-miR-297, hsa-miR-299-3p, hsa-miR-3184-5p, hsa-miR-34a-5p, hsa-miR-34c-5p, hsa-miR-3659, hsa-miR-3688-5p, hsa-miR-423-5p, hsa-miR-4491, hsa-miR-449a, hsa-miR-449b-5p, hsa-miR-4657, hsa-miR-4658, hsa-miR-4743-5p, hsa-miR-4786-5p, hsa-miR-5194, hsa-miR-548au-3p, hsa-miR-552-3p, hsa-miR-567,
hsa-miR-5693, hsa-miR-574-5p, hsa-miR-6734-5p, hsa-miR-6738-5p, hsa-miR-6781-5p, hsa-miR-6790-5p, hsa-miR-769-5p, hsa-miR-891a-3p
